# Antisocial Personality Disorder

Organism: Homo sapiens
Source: Harmonizome dataset DisGeNET Gene-Disease Associations
Set type: disease
Association: gene-disease associations curated from genetic association studies
Measurement: genetic association by data aggregation from genome-wide association and other genetic association studies

A personality disorder that involves a pervasive pattern of disregard for, and violation of, the rights of others that begins in childhood or early adolescence and continues into adulthood. (Human Disease Ontology, DOID_10939)

Genes (60):
- ACE (angiotensin I converting enzyme)
- ADAMTS2 (ADAM metallopeptidase with thrombospondin type 1 motif 2)
- ADH1B (alcohol dehydrogenase 1B (class I), beta polypeptide)
- ALDH2 (aldehyde dehydrogenase 2 family member)
- ALLC (allantoicase)
- ANK3 (ankyrin 3)
- ANKK1 (ankyrin repeat and kinase domain containing 1)
- ATN1 (atrophin 1)
- AVP (arginine vasopressin)
- AVPR1A (arginine vasopressin receptor 1A)
- BAG3 (BAG cochaperone 3)
- BDNF (brain derived neurotrophic factor)
- CAT (catalase)
- CCAR1 (cell division cycle and apoptosis regulator 1)
- CCHCR1 (coiled-coil alpha-helical rod protein 1)
- CCRL2 (C-C motif chemokine receptor like 2)
- COL25A1 (collagen type XXV alpha 1 chain)
- CRP (C-reactive protein)
- CYP2E1 (cytochrome P450 family 2 subfamily E member 1)
- DBH (dopamine beta-hydroxylase)
- DRD2 (dopamine receptor D2)
- DRD4 (dopamine receptor D4)
- DRD5 (dopamine receptor D5)
- EBPL (EBP like)
- EIF2AK1 (eukaryotic translation initiation factor 2 alpha kinase 1)
- ELK3 (ETS transcription factor ELK3)
- EXT1 (exostosin glycosyltransferase 1)
- FAAH (fatty acid amide hydrolase)
- FGD1 (FYVE, RhoGEF and PH domain containing 1)
- FKBP5 (FKBP prolyl isomerase 5)
- FLT4 (fms related receptor tyrosine kinase 4)
- GABBR1 (gamma-aminobutyric acid type B receptor subunit 1)
- GABRA2 (gamma-aminobutyric acid type A receptor subunit alpha2)
- GAD1 (glutamate decarboxylase 1)
- HARS1 (histidyl-tRNA synthetase 1)
- HGS (hepatocyte growth factor-regulated tyrosine kinase substrate)
- HTR1B (5-hydroxytryptamine receptor 1B)
- HTR2A (5-hydroxytryptamine receptor 2A)
- HTR2B (5-hydroxytryptamine receptor 2B)
- HTR3B (5-hydroxytryptamine receptor 3B)
- IARS1 (isoleucyl-tRNA synthetase 1)
- IL10 (interleukin 10)
- LRFN2 (leucine rich repeat and fibronectin type III domain containing 2)
- MAOA (monoamine oxidase A)
- MAOB (monoamine oxidase B)
- MTA2 (metastasis associated 1 family member 2)
- NTRK2 (neurotrophic receptor tyrosine kinase 2)
- OR2AG1 (olfactory receptor family 2 subfamily AG member 1)
- OXTR (oxytocin receptor)
- PKD2L1 (polycystin 2 like 1, transient receptor potential cation channel)
- POMC (proopiomelanocortin)
- PRL (prolactin)
- ROBO2 (roundabout guidance receptor 2)
- SIRT1 (sirtuin 1)
- SLC22A12 (solute carrier family 22 member 12)
- SLC6A4 (solute carrier family 6 member 4)
- SNAP25 (synaptosome associated protein 25)
- SRSF5 (serine and arginine rich splicing factor 5)
- TGFB1 (transforming growth factor beta 1)
- TNF (tumor necrosis factor)

Link: https://www.disgenet.org/browser/0/1/0/C0003431
